Organism: Xenopus tropicalis
Source: Alliance of Genome Resources disease annotations
Evidence codes: IEA electronic annotation

Associated genes (1):
- slc4a4 (solute carrier family 4 member 4): implicated via orthology, IEA based on SLC4A4 (Hsa)

Disease: proximal renal tubular acidosis-ocular anomaly syndrome
A renal tubular acidosis characterized by a decreased renal HCO3- threshold that has material basis in homozygous mutation in the SLC4A4 gene on chromosome 4q13.
Identifier: DOID:0061195
Synonyms: autosomal recessive proximal renal tubular acidosis with ocular abnormalities and impaired intellectual development; proximal renal tubular acidosis with ocular abnormalities and impaired intellectual development; proximal renal tubular acidosis with ocular abnormalities and mental retardation; proximal RTA, autosomal recessive; PRTAO; SLC4A4-related condition
Parent terms: is a autosomal recessive disease; is a proximal renal tubular acidosis; is a intellectual disability; is a glaucoma
